Organism: Homo sapiens
Source: ChEA3 tissue library, fibroblast
Content: genes co-expressed with the factor in samples of this tissue

Co-expressed genes (300):
ABCC1, EXT1, RAI1, TNFRSF1A, ZC3H7B, EPAS1, MAP4, THSD4, EHD2, QSOX1, OSMR, EGFR, IGFBP4, FOXL1, G6PD, LASP1, CNTNAP1, EPB41L2, RBMS2, IRAG1, BDKRB2, ATN1, PLXNB2, ADCY6, ECE1,
GIT2, CSNK1D, DENND3, PITPNM2, HEG1, NID2, BCL9L, TBX2, SEC16A, CTIF, ARHGEF17, GALNT2, ZNF469, TNS2, PPARD, MAP3K12, IRS1, NAV1, LRCH4, GRK5, NLRP1, ARHGAP23, SHC1, HIPK2, PEAR1,
RERE, IGFBP5, BAHCC1, FARP1, ANKRD52, TGOLN2, SGSH, MYO1C, ABL1, NR2F1, MYH9, DVL3, NLGN2, PEAK1, ADD1, PTPRK, TOM1L2, RRBP1, CLIP3, KANK2, TMEM184B, CAMTA2, LMOD1, GPC1, SNX19,
PXDN, ZMIZ1, RIN3, POFUT2, FOSL2, LAMB1, ACO1, KLHL29, WFS1, PLEKHG2, MINK1, AGPAT3, PPP1R18, FAM20C, GBF1, CUEDC1, KIRREL1, TFE3, RAB5B, TLN1, TBC1D2B, SPEG, LENG8, TNS3, MED15,
ZFAND3, ADAMTS1, ADAM9, LZTS2, MGRN1, CITED2, AMOTL2, AHRR, PRKACA, TNRC18, RPTOR, MYLK, SPOCD1, ZNF865, CEMIP, PVR, MYOF, TMTC1, PCDHGB5, CICP14, FLNA, KMT2D, MTND4P12, TXNRD1, MRTFA,
RELN, IGF2R, GPSM1, SERINC2, ANXA11, ACTN1, SNX33, TP53I11, EHD1, TEAD3, TEAD1, SORBS3, MTCL2, ARNT2, SRCAP, CSF1, UBE2Z, TRIO, PLXNA3, RGP1, RIPOR1, GNA12, AP2A1, MLLT1, SVEP1,
CHPF2, ST3GAL1, KLHL5, ZDHHC8, GPR107, CD248, LTBP3, PDE5A, CDC42EP4, SAMD4A, ZBTB4, ENG, PLEKHA6, IL4R, SLC35E2B, RBPMS, FHIP2B, GALNT5, TMEM214, MAPK3, ZYX, CLIP2, MGAT1, GRINA, ZDHHC7,
MGAT5, CCDC9B, TRIM8, ATP2A2, NR2F2, HEBP1, TMEM127, TOR4A, MICALL2, INF2, PARVA, RIPOR3, ABR, DMPK, WDTC1, ANKRD33B, TP53INP2, MAN2B2, CUL7, SUPT6H, LAMC1, RIC1, SLFNL1, FBRS, SBNO2,
UBE2H, LPAR1, MYL9, CTC-281F24.5, ATF6B, GNAI2, C15orf62, PIP5K1C, ADGRA2, NDST1, NCOR2, SLC9A1, ANXA6, CHD3, MYO18A, SYNPO, DENND2B, ATP2B4, DLGAP4, NUMBL, BCL2L2, SEMA3B, BCL3, CCN1, ABCA2,
RHBDF1, CIC, TECPR2, ZER1, NBPF3, MBOAT7, ISY1-RAB43, PLBD2, CDC42BPB, SNX1, GABARAPL1, NFAT5, COL4A2, ZHX3, NFIC, SYDE1, LMO7, INPPL1, DNAJB2, LRP1, PCDHGA4, PCDHGC3, TMEM240, ZMIZ2, PPP1R9B,
SLC12A4, MIDN, AHNAK, NCOA6, AFAP1, HSPG2, KDM2A, AGRN, SLC44A2, RXRB, EMILIN1, ARHGAP17, TRRAP, PPP1R12C, VCL, MAP1A, ERAP1, CD151, CTD-2228K2.1, SLC38A10, ACTN4, RARA, FLNC, TSC22D4, PI4KA,
ARHGEF28, SEMA3F, LPIN2, MGAT4B, IKBKB, PLEKHM1, DENND2A, POLR2A, EFEMP2, ITGA3, PCYT1A, RUNX1, ERGIC1, UBR4, BCAR1, CALCOCO1, ELFN2, MLLT6, WIZ, DLG4, CNOT12, PLXND1, C1RL, LTBP4, SLC39A13

Transcription factor: SMAD3 (SMAD family member 3)
